Disease: developmental delay, behavioral abnormalities, and neuropsychiatric disorders
Species: Homo sapiens
Database: GenCC gene-disease validity submissions
Identifier: MONDO:0859292

Genes (1):
- ADGRL1 (adhesion G protein-coupled receptor L1): moderate (autosomal dominant, Ambry Genetics); strong (autosomal dominant, PanelApp Australia) PMID:35907405
